Organism: Homo sapiens
Source: ChEA3 tissue library, urinary
Content: genes co-expressed with the factor in samples of this tissue

Co-expressed genes (300):
SALL4P2 OR4G3P OPN1MW3 TOPORSLP RBM22P6 MAGEB4 SAGE2P PABPC1P8 OR4F8P RP11-153I24.5 RBMXL3 RP1-272E8.2 GOLGA8G UBTFL2 CBLL2 NOL8P1 OR5D17P XKR9 TECTB ZNF705G DDX53 PPP1R26P2 RP11-56P9.10 HERC2P5 HERC2P8
AC152010.1 RP11-1081L13.3 RP11-497J7.4 MGAT4D GLUD1P9 RP11-153M7.3 PACRGL ADAM3A RP5-998G20.1 PHKBP1 OR8H1 RP3-428A13.1 CFAP54 TRIM64B AE000660.4 RP11-310K10.1 RP11-189G24.2 MYT1L OR5M1 RP11-566K19.12 MORC4 ZNF355P LUZP4 OR4G1P GRAMD4P3
C4orf36 ELL2P4 METTL15P3 OR4A14P GYG2P1 ITIH6 ANKRD66 CENPUP1 TRIM51EP LDHBP1 RP11-313I2.7 SPC25 TMEM196 OR5D2P ARHGAP22 GSG1 ADAM30 OR7E94P VWC2 CYSLTR1 ASMT PSG7 RP11-208P4.1 TBC1D8B MGAT4C
HSFY1P1 RP11-1325J9.1 RPSAP59 ACBD7 LDHAL6CP DCAF8L1 TYR GOLGA6A KRT8P27 OR8V1P RP11-204E4.4 USP17L6P RP11-107P7.6 EYS ADAM24P ACTL11P SCN10A RP11-59E19.3 HCN1 OR4R3P TPD52L3 AP000641.1 SPO11 ACTR3BP2 LL0XNC01-177E8.2
OTOG FCRL4 SLCO1A2 GRAMD4P7 U82695.5 GLIPR1L2 OR6C76 OR4C7P SAGE3P TRIM51HP CNGA2 PCDH11Y OR6C71P RP11-659P15.2 DPY19L2P2 OR4F17 RP11-75A9.1 RP1-274L7.4 TCTN1 DNAH9 RGS8 FTO RPP40P1 OR4C11 OR4A44P
OR5M7P OR5T2 OR4C2P MAGEB18 PSG11 TOGARAM2 RP11-313I2.5 OR5D13 SPATA31D1 SAGE4P HTN1 PCDHA4 SLC6A5 WTAPP1 MEFV OR6C74 IL23R MIPEPP2 USP17L14P ZKSCAN3 PGM5P2 RP11-560A7.1 RP1-232L22__A.1 SPATA31D5P FAM47C
PARP15 COL28A1 LCN8 RP6-22P16.1 OR4C45 KCNU1 MTND1P31 TOPAZ1 RP11-624J6.2 DNAH8 RP3-358H7.1 OR5AK3P SPATA31F1 MED9 MMP20 TMEM212 NXF4 CXorf58 CNGA3 RP11-529A4.4 ZNF665 RP5-1000K24.2 FAM9B ASB3 PRLHR
GABRG3 GHC-1077H7.2 RP11-336F14.1 AC130464.1 KIF2B HORMAD2 RP11-471G13.5 HNRNPA1P40 CTC-539A10.7 SLC9A3P3 PIRT SPINK9 GPR26 AC008132.13 OR6C69P CEACAM22P KCNE4 SPATA31B1P NPFFR1 FSHB RP11-10O17.1 SP7 HSF5 RP11-583F24.6 PRR19
BLOC1S6 ANKRD30B DCDC1 GNRHR2 AGBL1 TRIM53BP OR4C13 AC092646.1 FRG2B MROH2B ZNF962P CTC-441N14.4 OR52S1P EIF2AP4 PRAMEF30P RP11-74M13.4 NOS2P3 HTN3 DNM1P34 CCDC73 STARD8 TCP11X2 RBP3 OPHN1 SLC9A4
SLC4A8 RP11-111A24.2 RP11-14I2.2 OR51F2 TMEM182 GDPD4 NLRP2B RP11-744K17.8 OR4A40P RP11-680E19.2 SULT1B1 SSBP2 RP11-497J7.1 OR8D4 ATP10B VN1R7P OR8L1P MAP1LC3C GU182351.11 OR4A17P L2HGDH CTC-344H19.6 NLRP5 SV2C OR51F3P
LGI1 LRRTM4 SUPT20HL1 WDPCP OR4A4P ABCC9 RIMS2 LRIT2 CH17-223I5.1 FKBP4P8 TRIM22 KLRD1 DNTTIP2 CLUHP4 GOLGA6L22 SLCO1C1 CRYBB2P1 GRIN2B REXO1L1P OR4F13P CHRNB4 HTRA4 C2orf78 TRPM1 RPL29P25
USP26 CTB-134H23.3 RP11-560L11.1 PSG6 ETFB GUCY2GP CDKL5 SLC1A2 REDIC1 BRS3 RP11-307A17.2 PHEX ADAMTSL3 ST18 RP11-113D6.3 NLRP8 OR10R1P FAM186A CTD-2355J17.2 ABCA17P ZFRP1 RP11-15G8.1 SPMIP7 INTS6P1 GABRA6

Transcription factor: FOXR2 (forkhead box R2)
